# ESR1 (estrogen receptor 1) (part 2 of 12)

Organism: Homo sapiens
Source: UniBind robust binding sites
Method: ChIP-seq peaks with a well-placed motif match, within 1000 bases of a transcription start site; from most of the collection's experiments

Genes with a site, most supported first, continued:
LTBR, PIK3C2G, PPHLN1, AAAS, GCN1, RNA5SP378, SLC7A1, IGHD3-3, DMXL2, CRTC3, AC015712.1, DNASE1L2, AC002551.1, KLHL36, ANKRD11-AS2, RPL13, ARHGAP23, MEIOC, B4GALNT2, LAMA3, SNAPC2, SUGP1, MAU2, ZNF790, ANKRD39,
ZNG1B, SATB2, AC021016.3, SRSF6, ENSG00000288000, ENSG00000237138, CSTB, ITPR1, ITPR1-DT, IQSEC1, ENSG00000214286, BFSP2-AS1, RNF13, ACAP2, ENSG00000287331, WDR1, LCORL, TEC, SNORA26, SGMS2, HSPA4L, WWC2-AS2, WWC2, ZFYVE16, ENSG00000289317,
DNAJC18, ENSG00000254333, ENSG00000288799, ALDH5A1, POU5F1, ZNF76, PPARD, CCDC146, ENSG00000214439, ENSG00000291121, ATP5MF, ATP5MF-PTCD1, PMPCB, CHCHD3, RNU6-92P, ENSG00000225365, TNFRSF10A, TNFRSF10A-DT, VCPIP1, ENSG00000229625, EIF3E, RNF139, PVT1, AGO2, GPS2P1,
MYORG, ABHD17B, C9orf85, TRIM14, MIR7150, ENDOG, CLCN4, ENSG00000227634, ENSG00000289914, TMEM51-AS2, ENSG00000230703, SNRNP40, SNORD46, CMPK1, ABCD3, AC118469.2, CDC14A, AHCYL1, TSHB, AL353072.2, TTC13, TBCE, MIR5699, ENSG00000242147, LOC105376412,
JMJD1C-AS1, ENSG00000231188, NAP1L4, MICAL2, DAGLA, PLAAT3, RHOD, NUDT8, C11orf52, B4GALNT3, CLEC4C, SCAF11, ENSG00000289046, ZNF641, AC090115.1, RDH16, ENSG00000257146, GNPTAB, LINC00485, HSP90B1, TTC41P, MIR3652, ZCCHC8, AC127002.2, ENSG00000279087,
STARD13, ENSG00000270618, PPP2R3C, PRORP, ENSG00000258790, SOCS4, WDHD1, PELI2, ENSG00000278621, ATOSA, TIPIN, AC026583.1, HBAP1, BICDL2, GSPT1, AC012317.1, TSNAXIP1, RANBP10, ENSG00000256982, TCF25, AC091153.4, VTN, MED13, ENSG00000289293, ABCA5,
USP36, METRNL, AC012588.1, AC064801.1, YJU2B, RGS9BP, LIN37, RNU6-951P, PPP3R1-AS1, CFLAR, PIKFYVE, TANAR, SRXN1, LOC100131496, OLIG1, AP000282.1, TXNRD2, YPEL1, Z93930.2, Z82196.1, ENSG00000265028, TOP2B, TNFSF10, TPRG1, CFAP53P1,
FST, SMIM15, ENSG00000251279, OGFRL1, ME1, MICAL1, PRR18, ICA1, ENSG00000229970, ENSG00000244239, GHRHR, RNA5SP230, TMEM120A, ENSG00000289059, TTI2, SNORD13, SULF1, LOC105375635, NACA4P, RNF139-DT, ENSG00000289159, ENSG00000288924, CXorf38, ENSG00000235189, CCDC24,
PLK3, PCSK9, FYB2, ENSG00000273004, RO60, NUCKS1, RPL7AP82, DUSP13B, FRA10AC1, PIK3AP1, NT5C2, RNH1, AP2A2, INS, ENSG00000289518, TMEM132A, FKBP2, LOC114841035, SLC25A45, CFL1, RAD9A, DUSP16, YAF2, ZC3H10, ENSG00000258251,
P2RX4, NAP1L4P3, CNIH1, AL138995.1, IFT43, ENSG00000251161, MAP2K1, AP3B2, ENKD1, C16orf86, SPATA2L, MFAP4, SPECC1, RFFL, PIGW, MYO19, NPEPPS, MXRA7, AC129510.1, PLPP2, MCOLN1, NR2F6, MRPL34, ENSG00000259242, ZNF568,
PPP1R13L, AC010745.4, LOC105369167, AC017083.1, ENSG00000234521, MALL, IFT70A, ENSG00000233996, ENSG00000244301, FZD5, ENSG00000286143, AGXT, GNAS, AL035250.1, DONSON, ENSG00000224388, ENSG00000288842, TMEM121B, LINC01664, AC004882.3, TTLL12, LOC730668, FGD5-AS1, MIR4442, GRAMD1C,
FAM86JP, AC092903.2, ENSG00000241143, ENSG00000272721, ENSG00000287389, ENSG00000289761, USP46, ENSG00000215110, TIGD2, UBE2D3, LOC105377366, LOC646012, ENSG00000233943, LINC03122, LOC101060067, SLF1, KIAA0825, AC025766.1, CD14, MBOAT1, E2F3, NUDT3, CUL9, CEP57L1, SMPDL3A,
LOC107986669, AC023669.1, LINC02848, AC092634.4, TP53TG1, ENSG00000273623, ENSG00000276185, AC002064.2, MOGAT3, TMEM140, KLRG2, NOS3, ABCB8, SGK3, WWP1-AS1, TMEM65, AC084116.1, IQANK1, GPT, C9orf72, AL355377.4, AC003685.1, KCNAB2, ARID1A, MIR4256,
AL450992.2, CRTC2, UCHL5, AL691482.3, AHCTF1, FAM107B, ABRAXAS2, INS-IGF2, CD81, AC124276.1, ENSG00000256196, SAXO4, TMEM258, FEN1, MIR611, MIR194-2HG, SYVN1, UCP2, AP003717.4, APOC3, HYOU1, AMIGO2, TNS2, SSH1, PUS1,
ENSG00000255992, PROSER1, NHLRC3, CLN5, ENSG00000283208, CIDEB, LTB4R, ENSG00000286464, KLHL28, TOGARAM1, ENSG00000258957, ADSS1, CCPG1, PIERCE2, TRIP4, DENND4A, ENSG00000261606, AC090260.1, LUC7L, HIRIP3, INO80E, ZNF768, AC009097.4, PHLPP2, MAP1LC3B,
ENSG00000260443, GGT6, ENSG00000251537, AC005324.5, DGKE, C1QTNF1-AS1, AC145207.2, ZNF554, ZNF443, ENSG00000268870, PKN1, PGPEP1, ENSG00000267692, ZNF829, ZNF235, TMEM160, DNAAF3, ZSCAN5A-AS1, ZNF446, AC012313.7, ITSN2, RAB1A, AC062037.3, VAMP8, AC079790.1,
SLC38A11, BMPR2, AL118522.1, LINC01523, AP001442.1, DOP1B, RNU6-1227P, ARHGEF3, SCAANT1, PARP9, DTX3L, ENSG00000234076, OCIAD1, LOC124900731, CISD2, DAP, DAP-DT, OTULIN, OTULIN-DT, HINT1, AC113361.1, AL022170.1, SLC35A1, AFG1L, FOXO3,
CDK19, FAM184A, AL031121.3, IQCE, NXPH1, ENSG00000228393, LINC01022, MIR5707, ENSG00000254034, SNAI2, ENSG00000288761, LOC124902076, PLIN2, ENSG00000232815, VPS13A, VPS13A-AS1, IARS1, PHF19, CLIC3, PNPLA7, PPEF1-AS1, CXorf58, APOO, MIR361, ENOX2,
SMIM1, KAZN, RAP1GAP, ZNF436, ZNF436-AS1, CDKN2C, DENND2C, AL590666.1, TSTD1, ENSG00000270149, NIBAN1, AL392083.1, LOC105376380, NOLC1, DMBT1, AC091564.6, GPR137, PPP2R5B, PPP6R3, CLPB, KLHL35, SOX5, ENSG00000273015, RNF41, CAND1,
RUBCNL, WDFY2, DHRS4L1, RNF31, PSME2, SLC25A21-AS1, L3HYPDH, SUSD6, AF111169.3, CEP170B, AL512356.4, ELK2AP, ARPP19, UBE2I-AS1, AC007220.2, ENSG00000259923, GINS3, AC009118.2, SETD6, ENSG00000289004, RNA5SP429, ENSG00000262302, RNFT1, RNFT1-DT, ENSG00000279613,
ENSG00000262001, MISP, AC008543.3, ENSG00000266910, USF2, CKM, AC008635.1, AC245884.1, AC245884.9, ALMS1P1, PTPN18, AC079305.1, FTCDNL1, KLF7, NRSN2-AS1, MMP24OS, WFDC13, CTSA, PRELID3B, ENSG00000230212, AP001056.1, CHCHD10, AC253536.3, TBC1D10A, MIR6821,
CCDC174, CCDC12, ARIH2, ARIH2OS, MAPKAPK3, ENSG00000242849, AC010207.1, WWTR1-AS1, WWTR1, ENSG00000224611, LETM1, CYP2U1-AS1, ETNPPL, MFSD8, ABHD18, KLHL2, AC099343.2, ANKH, LOC124900192, ENSG00000280987, SNHG4, ENSG00000253348, LINC00847, HEIH, WRNIP1,
AL031123.5, AL139095.5, GFOD1, ENSG00000271888, SCGN, ENSG00000290217, TTYH3, MIR550A3, LOC124901619, CUX1, PRKRIP1, FAM185A, AC105052.5, FAM167A, ENSG00000254002, ZFAND1, PABPC1, ENSG00000254275, ZNF696, GFUS, TSC1, GFI1B, NOTCH1, MIR4674, LCN12,
RNF208, RNU6-800P, LAMP2, ENSG00000227589, AK2, IPO13, ENSG00000288573, RPL21P26, RHOC, APH1A, C1orf54, ENSA, LOC112268239, MIR190B, PMVK, AL451085.1, SCAMP3, LRRC71, ATP1B1, EDEM3, DDX20P1, RNU6-490P, MRPS16, ENSG00000227540, MARCHF5,
GOT1, GOT1-DT, COMMD9, ENSG00000279243, SLC29A2, KDM2A, KRTAP5-14P, FAM86C1P, ENSG00000291186, PICALM, ZC3H12C, MCAM, PKP2, PCED1B, TNS2-AS1, AC025423.1, LYZ, SOCS2, RNU4-2, KMT5A, ENSG00000218198, RN7SKP2, TRAV13-2, ENSG00000259529, SLC25A21,
SIVA1, SRP14, SRP14-DT, ENSG00000259409, ENSG00000262560, LRRC49, JPT2, PRSS33, MIR762HG, MIR4519, FTO, IRX3, ARL2BP, ZFPM1, DBNDD1, NAA38, RPS7P1, RPL23AP75, SP2, ENSG00000264920, CALCOCO2, BCAS3, LINC01993, LOC124900399, AC007996.1,
ATP5F1A, ZBTB7A, MRPL4, AC008507.2, YIF1B, ZNF155, FAM228B, AC012442.2, SLC19A4P, SMOX, INSM1, CSTP1, NEURL2, AL035106.1, RIPOR3-AS1, AL121829.2, AP000477.2, LRRC74B, DUSP18, IFT27, SUN2, THRB, ENSG00000228791, CDC25A, AC097358.2,
IGSF11, ACP3, ENSG00000227709, MECOM, MIR1224, RUFY3, MAPK10, NPNT, SPRY1, TMEM131L, IRX4, ENSG00000272057, SREK1, AC025442.1, MCCC2, RAPGEF6, IGIP, ANKHD1-DT, ENSG00000254186, ZNF354A, MAPK9-DT, ABHD11, HSPB1, CASD1, ASNS,
SLC37A3, CLDN23, LOC101929269, LINC03133, PARAIL, HAS2-AS1, AC016405.2, SACK1A-AS1, ENSG00000272172, BRD10, MIR4665, LOC105376127, TAL2, PTGES2, PTGES2-DT, RERE, PGAM1P11, NHSL3, LSM10, SNORD38A, AC092807.3, AC092807.1, ARHGAP29-AS1, SORT1, OVGP1,
ATP1A1, LMNA, ENSG00000237861, DENND1B, LINC02897, VIM, CACNB2, COMMD3, COMMD3-BMI1, ZNF487, ALDH18A1, DNMBP, IFITM10, ENSG00000230834, BMAL1, ENSG00000243802, LTBP3, SLC36A4, HYLS1, LINC02371, AC008115.1, ENSG00000274293, TMT1B, GLIPR1L2, ACSS3,
NR2C1, ERP29, MIR4472-2, ARG2, DPH6, DPH6-DT, MAPK6, LOC105370906, MORF4L1, ATP6V0C, ZNF500, SMG1P5, CNOT1, SMPD3, AC099521.3, AC026469.1, LINC00311, TUBB8P7, ENSG00000290739, CYB5D1, ALOXE3, TNFAIP1, CNTD1, COA3, MPP2,
HEXIM2, ENSG00000224505, ENSG00000280233, SRP68, AC139530.1, ENSG00000262660, MRPL12, AP005271.1, ENSG00000266955, OSBPL1A, NEDD4L, ARHGAP45, CYP4F22, KCTD15, ARHGEF1, SULT2A1, NUCB1, EPS8L1, AC023137.1, SF3B6, RASGRP3, SATB2-AS1, ANKZF1, ATG9A, AGAP1,
AC005104.1, ENSG00000235415, FAM217B, ARFRP1, ZGPAT, MX1, UFD1-AS1, C22orf39, ENSG00000206145, ENSG00000290799, LHFPL7, PES1, CYTH4, IFRD2, CISH, SLCO2A1, PLD1, TACC3, TMEM129, CFAP184-OT1, ENSG00000250350, LINC02236, MYO10, SLC38A9, SLC30A5,
CMYA5, SNX24, NR3C1, STK10, CLTB, RNF130, LOC102725231, ZFP62, ENSG00000181355, ENSG00000289981, HCP5, ENSG00000233902, DINOL, MRPL2, KLC4, DLK2, ATG5, ENSG00000226445, AC073957.1, IGFBP1, DDC-AS1, GATAD1, TMUB1, ZBTB10, RIPK2,
NCALD, ENSG00000253720, PTPDC1, MIR4672, SURF1, SURF2, DNLZ, SLC35A2, RNU1-2, PIGV, ZMYM1, CYP4A11, MYSM1, CEPT1, DRAM2, RNVU1-21, MIR5087, RORC, LINC02608, ITPKB, PCNX2, LGALS8, APBB1IP, CXCL12, AL359195.1,
PWWP2B, RRP8, ILK, AC091564.2, ENSG00000290083, EHF, CLP1, AP000769.6, RNASEH2C, AP5B1, ZW10, SMIM35, ENSG00000255239, PZP, AC008250.2, ZNF385A, PYM1, DRAM1, RASAL1, PSMD9, ENSG00000256950, AC069503.4, ZNF664, SRSF5, PPP1R13B-DT,
ENSG00000245750, AC100835.1, ENSG00000260803, ELOB, AC092117.1, GLIS2, AC133552.5, WWP2, ZNF23, ENSG00000247324, LINC01082, MIR22HG, DERL2, MIS12, SMCR8, TOP3A, IFT20, POLDIP2, VMA12, ENSG00000258924, NEK8, AC005562.1, ENSG00000279602, TMEM101, HOXB3,
NME2, C17orf67, ENSG00000271779, TIMP2, DSG1-AS1, GALNT1, ELP2, SLC39A6, ENSG00000288917, ENSG00000275234, ENSG00000267332, AC011509.2, OCEL1, ZNF345, ENSG00000291239, NKPD1, SYMPK, AP2S1, WDR35, WDR35-DT, MSH6, MIR7845, AC017104.6, DGKD, ENSG00000286307,
SDCBP2, ZNF343, ENSG00000256566, AP5S1, TMX4, ENSG00000229766, BPIFB1, ENSG00000237945, C2CD2, COMT, LOC105372969, ENSG00000285690, IGLL3P, AL034546.1, NME6, ENSG00000289043, UQCC5, PROS1, ARL13B, CLDND1, CLDND1-AS1, GTPBP8, AC074044.1, RAB7A, ENSG00000241592,
CCNL1, ENSG00000224187, IL1RAP, TFRC, ENSG00000205794, N4BP2, AASDH, ENSG00000269921, PTPN13, GAB1, AC097375.5, TMA16, PALLD, PDLIM3, AC027335.1, LIFR, ANXA2R-AS1, AC108482.1, ANKHD1, ANKHD1-EIF4EBP3, MIR3141, CCNG1, AC008429.3, MIR1273C, ENSG00000223485,
AL596442.2, AC011891.2, CYCS, BBS9, SBDS, MEPCE, ENSG00000290830, RAB19, REPIN1, AC124069.1, RB1CC1, ENSG00000288818, MRPS28, ZNF251, CCDC107, RMRP, PAICSP2, SNORA84, MIR3651, TRIM32, STXBP1, ABL1, RGN, ZNF75D, ARHGEF6,
MTCO3P12, MTATP8P1, MTATP6P1, MRPL20, PADI4, ENSG00000289452, TSSK3, FAM229A, FOXJ3, AL136985.2, ENSG00000284637, MTF2, SLC16A1, ENSG00000226419, POLR3GL, ANKRD34A, TXNIP, TARS2, SLC39A1, GLUL, RGL1, ENSG00000229989, LINC00862, LINC01353, ENSG00000283952,
ZBTB18, ASB13, PFKFB3, AL358780.1, ZNF485, CAP1P2, UBE2D1, FAM25A, PTEN, GBF1, FANCF, KBTBD4, NDUFS3, EMSY, EPS8, METTL1, EEF1AKMT3, NTN4, ATXN2, MAP1LC3B2, DYNLL1, CCDC92, ENSG00000274874, MTRF1, AL359706.1,
ATP7B, ALG11, ENSG00000280129, NRL, RPS29, CIPC, ENSG00000259164, AK7, AC104002.3, THAP10, HEXA, HEXA-AS1, ENSG00000260729, CLK3, AC106028.4, NR2F2, AC010333.3, KATNIP, GTF3C1, KCTD13, KIFC3, LOC388282, AC009120.4, CYBA, AC104024.3,
NUFIP2, ENSG00000263370, ERBB2, PGAP3, KRT15, AARSD1, SNORD104, SNHG25, SNORA50C, ENSG00000281311, HELZ, MYL12A, AP005329.3, PALM3, CRTC1, RPSA2, CEBPA-DT, ZNF230, ZNF230-DT, ZNF226, AC138470.2, ACP4, KLK8, PRPF31, TFPT,
ZNF749, ZSCAN22, LOC105372480, EIF2AK2, POLR1A, PTCD3, ZNF892, ENSG00000289370, SULT1C2, AMMECR1L, MZT2A, SMPD4BP, OSBPL6, STRADB, TRAK2, TP53INP2, SLC12A5, RTF2, MIR155, KCNE1, PKNOX1, RSPH14, BAIAP2L2, IL17REL, AC037193.1,
THUMPD3-AS1, MKRN2, ZDHHC3, KLHL24, AP2M1, SLC2A9-AS1, NDUFC1, SCOC, AC026785.3, GOLPH3, LIFR-AS1, PLK2, COX7C, POLR3G, MBLAC2, SLC25A46, DMXL1, ENSG00000228737, ENSG00000246334, PRR7, JARID2, CLIC1, PFDN6, WDR46, PHF1,
LRRC1, LRRC1-DT, MIOS, ENSG00000272894, MACC1, GIRGL, CBX3, ENSG00000196295, ENSG00000287815, ZCWPW1, AC005096.1, LOC128031837, ENSG00000288640, MET, RBM28, RNU7-27P, RPL7, LOC101927040, COX6C, AC105328.1, ENSG00000253395, AP001208.1, MIR5680, ENSG00000250684, MTSS1,
ADCK5, RNA5SP281, LINC02603, TMEM268, CACFD1, NAA10, UBE2J2, RNU5E-4P, ECE1, LINC02596, MTMR9LP, PDCL3P6, SYDE2, ENSG00000226952, LINC01750, ZNF687, ZNF687-AS1, TADA1, CYB5R1, LOC105371689, MAP3K21, HNRNPF, TSPAN14, ZDHHC16, EXOSC1,
PLEKHA1, FANK1, SLC35C1, TKFC, DDB1, NEAT1, ENSG00000278144, SPTBN2, AP002815.1, THRSP, NDUFC2, NDUFC2-KCTD14, SYTL2, TIRAP, ENSG00000280054, HSD17B6, KCNMB4, RN7SL734P, SOCS2-AS1, TXNRD1, DIABLO, ENSG00000176124, ENSG00000256221, FBXO33, LRR1,
JKAMP, FUT8, ENSG00000276116, RBM25, TMED10, AL691403.2, FOXN3, SNHG10, GLRX5, CYP46A1, MIR345, TLN2-AS2, ENSG00000259347, POLG, POLG-DT, GNG13, AL133297.1, LOC105371046, ERI2, ENSG00000291073, ENSG00000247735, AC009102.1, CTCF, PSMD7-DT, ENSG00000260479,
ZNF624, AC098850.2, SSH2, ENSG00000265799, TOM1L1, TRIM37, LOC124904039, AMZ2, CEP131, ENSG00000177337, GREB1L, CNDP2, ZNF236, TPGS1, ENSG00000266933, NFIC, STAP2, TICAM1, RPL36, PDE4A, DNM2, PRDX2, THSD8, AC008569.1, DNAJB1,
SLC5A5, ENSG00000279617, CEBPA, MAG, ZNF573, GSK3A, ENSG00000279539, KCNA7, SCAF1, RPL23AP79, CDC42EP3, ST3GAL5, POLR1B, LINC01116, LINC01117, NRP2, IDH1-AS1, TUBA4A, RNU1-55P, SLC12A5-AS1, PTK6, AP001596.1, TIAM1, SCAF4, ADARB1,
MIF, MYH9, CARD10, DDX17, SREBF2, FANCD2, ENSG00000291078, DCAF1, ABHD14B, ZDHHC23, AC128687.2, SERP1, AC131235.3, TMEM44, LIMCH1, JADE1, NAA15, GATB, UFSP2, CFAP96, MAST4, CETN3, STARD4-AS1, STARD4, PITX1,
TMED9, ZNF354B, ENSG00000233937, SMIM13, GMPR, MIR6834, MAD2L1BP, SUPT3H, ENSG00000220635, PTP4A1, AL135905.1, LOC128125822, REV3L, EEF1DP5, PLAGL1, LFNG, AIMP2, SEPTIN7, SEPTIN7-DT, VOPP1, NSUN5, BAZ1B, CLIP2, GTF2I, ENSG00000290729,
AC000065.1, TRAPPC14, MIR3666, ENSG00000290805, TRBV7-1, RNA5SP274, NDUFAF6, ZNF16, AL451127.2, GCNT1, FPGS, MIR548AW, ZNF449, FUNDC2, AL645608.5, EYA3, S100PBP, YARS1, TRAPPC3, AL035411.3, OMA1, AC104458.1, LRRC8B, PRPF38B, ENSG00000290126,
ANP32E, ENSG00000234761, ENSG00000290909, CNIH4, CHRM3-AS2, AC022535.3, BTAF1, ARMH3, ENSG00000226900, EPS8L2, AP006621.4, AP006621.1, KCNQ1OT1, DCHS1, UEVLD, TRIM44, PRDM11, AC090589.2, AP001363.2, SLC3A2, ENSG00000231793, CHKA, ENSG00000255236, REXO2, AC007848.2,
LMBR1L, DAZAP2, MYG1, MYG1-AS1, PRIM1, XPOT, SYT1, ATXN2-AS, TMEM120B, MRPS31, FNDC3A, ENSG00000215881, F7, AL352984.1, SNX6, LOC105370460, PSMA3, ANGEL1, FOXN3-AS1, ENSG00000275198, AL390254.1, EVL, MIR211, MAPK6-DT, ENSG00000287500,
UACA, CIB2, ARNT2-DT, EFL1, UBE2Q2P1, LINC00933, AP3S2, NTAN1, MAPK3, LOC100505942, AC027682.4, CMTR2, TAT-AS1, ADAT1, ENSG00000197943, RNU6-430P, HASPIN, NUP88, RPAIN, SLC2A4, SNHG29, ENSG00000277108, RAI1, SHMT1, CORO6,
NFE2L1, NFE2L1-DT, BRIP1, FBF1, NAPG, AC104521.1, RANBP3, RANBP3-DT, HACL2, ENSG00000266904, ZNF56P, GRAMD1A, ENSG00000267422, C19orf33, OPA3, ID2, AC012065.1, LDAH, GTF3C2, GTF3C2-AS2, IFT172, ARL14EPP1, TTC7A, EML6, NAT8,
LOC102724482, PROM2, SPC25, RPL5P7, EVX2, EFHD1, SH3BP4, SOX12, SCAND1, ZNF335, NCOA3, ENSG00000237423, ATP5PF, GABPA, RUNX1-AS1, HLCS, SLC37A1, IGLVI-42, A4GALT, PPARG, RAF1, SH3BP5, TBC1D23, COX17, MYLK,
ACAD9, LEKR1, AC092953.2, SDHAP2, ENSG00000231160, PPM1K, PPM1K-DT, ENSG00000250698, RPS3A, CMBL, ROPN1L, ENSG00000250600, ENSG00000272086, DNAJC21, PDE4D, ADRB2, GPRIN1, PDLIM7, DDX41, TUBB2BP1, C6orf62, GNL1, TUBB, BLTP3A, LOC124901525,
TFEB, RNU7-65P, EFHC1, ENSG00000290002, ENSG00000216324, TRAF3IP2-AS1, NT5DC1, LOC124901385, ENPP1, MAP3K5, SYNJ2, AC092428.1, ITGB8, FAM133B, SLC25A13, SPAM1, ATG9B, ENSG00000253695, PINX1, MIR3926-2, BPNT2, SDCBP, HNF4G, CA2, ENSG00000253549,
LINC02855, AC135166.1, ENSG00000283197, VPS28, APTX, DNAJA1, SECISBP2, DNAJC25, DNAJC25-GNG10, TNFSF15, NR6A1, SLC25A25, MRPL41, RBBP7, UBA1, RAP2C, ARHGEF16, TEX46, KDM1A, SPOCD1, ZMYM6, ENSG00000271741, AIRIM, AKR1A1, DEPDC1-AS1,
VAV3, LINC01762, RNU6-1309P, KLHL20, ENSG00000289099, HMCN1, SNRPE, PPP2R5A, SNAP47, OPN3, CHML, AL133390.1, CDC123, NUDT5, ARHGAP21, TMEM26, TMEM26-AS1, LOC105378353, STAMBPL1, ACTA2, SCD, KAZALD1, PDCD4, ENSG00000289919, SLC22A11,
RIN1, FAM86C2P, ENSG00000271600, LNC-RHL1, ITFG2-AS1, USP5, AC079310.1, CPM, MYRFL, TMTC2, GAS2L3, RNY1P16, AL359880.1, LRP10, BAZ1A-AS1, AKAP5, TMEM229B, TC2N, TRIP11, CDCA4, SQOR, ENSG00000259564, SNX33, NRG4, RASGRF1,
ARNT2, SAXO2, NR2F2-AS1, ENSG00000251209, ARRDC4, ENSG00000226942, MIR5587, NDUFB10, SRRM2, HCFC1R1, THOC6, SRCAP, FLII, IGFBP4, KRT13, UBE2Z, ENSG00000248278, MBTD1, USP32, TANC2, ENSG00000265031, ENSG00000279361, ACOX1, TEN1, TEN1-CDK3,
AC100791.2, LRRC45, CENPX, AC106037.3, ENSG00000264971, ZNF532, ENSG00000252408, AC005523.1, AC022146.2, AC008764.5, ZNF730, ZNF383, HNRNPL, EID2, LOC105372432, ZNF808, LOC124904795, ACP1, ENSG00000243491, ZFP36L2, ENSG00000232504, TMEM37, ENSG00000231079, PLEKHA3, ICOS,
AL118505.1, RRBP1, NAPB, KIF3B, ENSG00000287850, PTPN1, PPP1R3D, IFNAR1, ENSG00000289238, KIAA1671, XBP1, GAS2L1, CENPM, VILL, LOC105377035, SHISA5, ENSG00000242911, CEP97, PHLDB2, ENSG00000229334, TNK2, DYNLT2B, TM4SF19-AS1, ENSG00000272741, STX18,
STX18-AS1, ENSG00000286596, KLF3, RNU6-1195P, TMEM150C, RPL31P24, HERC3, TUBAP10, AC097372.1, HMGB2, IRF2, PRLR, MOCS2, MOCS2-DT, ENSG00000248884, TNPO1, ENSG00000251078, AC008406.3, TGFBI, NRG2, GMDS-DT, MCUR1, SMIM29-AS1, PIM1, MCM3,
DST, ENSG00000216753, SOD2, AL450345.1, AC093627.7, MIR589, PMS2, ANKMY2, HNRNPA2B1, URGCP, URGCP-MRPS24, OGDH, LOC100996437, POM121, RINT1, IRF5, TRBJ1-4, TRBJ1-5, TRBJ1-6, CHILL1, PRKDC, PCMTD1, ENSG00000228801, RDH10, ZNF706,
GALT, ENSG00000258728, UBQLN1, UBQLN1-AS1, HSPA5, HSPA5-DT, ODF2, TUBB4B, AC115618.2, ENSG00000279528, PHF8, IL13RA1, CMC4, BRCC3, MIR4251, LINC02606, RSRP1, MTFR1L, AL020996.1, RPS6KA1, PHC2, OSCP1, LOC130932201, COL9A2, FAAH,
EFCAB14, PRKACB, AL596214.1, DCLRE1B, AP4B1, HIPK1, CSDE1, OTUD7B, RPRD2, ENSG00000289593, FCRLB, RABGAP1L, ZNF281, LINC02971, VIM-AS1, ENSG00000279029, ARHGAP12, MARCHF8, ENSG00000232230, AC010789.2, FBXW4, MXI1, TIAL1, ADAM12, ARFIP2,
TIMM10B, ENSG00000283977, LINC02709, LOC124902629, ENSG00000255270, NAV2-AS3, RPS2P37, AHNAK, RASGRP2, ENSG00000289883, P4HA3, P4HA3-AS1, KRAS, ALG10, PRICKLE1, NEMP1, LOC124900332, KCNC2, AC091214.1, NUAK1, TBX3, VPS33A, ENSG00000256861, LINC00939, LINC02826,
CBLN3, SYNE2, ADCK1, AL161662.1, PPP4R3A, LPCAT4, VPS18, MIR4713HG, LYSMD2, ZNF280D, CLPX, CORO2B, WHAMM, AC022523.1, LYSMD4, ANTKMT, HAGHL, CASKIN1, ECI1, LITAF, AC130650.2, SRCAP-AS1, MYLK3, NOL3, PDF,
PDPR, PSMD7, GLG1, ZNF276, DEF8, CHRNE, B9D1, RAD51D, ENSG00000267658, GRN, PHOSPHO1, CHAD, AC005921.2, TUBD1, RPS6KB1, PITPNC1, QTGAL, ENSG00000176912, ENSG00000132204, PSMG2, ENSG00000265888, SEC11C, TIMM21, FBXO15, PLEKHJ1,
MIR6789, ICAM1, ZNF433-AS1, MIR5684, MISP3, GDF1, CERS1, AC074135.1, ENSG00000269811, ENSG00000279971, GGN, SPRED3, PCAT19, AC243960.3, ENSG00000289298, POLR1G, GRWD1, ZNF274, ERVK3-1, AC093390.2, HPCAL1, SELENOI, RNA5SP89, FOXN2, SPRED2,
AC073263.1, ZRANB3, R3HDM1, LOC100419685, PCED1CP, RBCK1, LOC101929698, E2F1, AL021578.1, TIAM1-AS1, ENSG00000205622, LINC00112, LINC00479, ZNF70, GGT1, SMTN, SAMM50, LOC124906209, EMC3, ENSG00000291224, ENSG00000290072, RPL15, ABHD5, LZTFL1, CGGBP1,
AC129803.1, TIMMDC1, ENSG00000272662, ASTE1, NEK11, NUDT16, AGTR1, LINC00578, POLR2H, ADIPOQ, PCGF3-AS1, NFXL1, LOC107986281, MCUB, TUBB8P3, TMEM144, TENT4A, ZBTB35, SETD9, ENSG00000229666, PIK3R1, ANKRA2, UTP15, NSA2, GFM2,
RIOK2, AC008883.3, TNFAIP8, HSD17B4, ENSG00000248752, CDC25C, TNIP1, ENSG00000289970, CANX, H2BC6, LINC00243, SMIM29, GLO1, FOXP4, HACE1, ENSG00000271099, TRMT11, LOC100129554, ENSG00000213089, RNASET2, AL354892.2, MIR4648, ENSG00000290069, GGCT, LSM5,
ENSG00000228015, MATCAP2, UPP1, PSMC2, CBLL1, CBLL1-AS1, SND1, SLC39A14, SARAF, AC044849.1, UBE2V2, RMDN1, EMC2, FER1L6-AS1, CASC11, MYC, KHDRBS3, AC040914.1, CHRAC1, MIR937, SCRIB, AL133410.1, ENSG00000234537, RPL31P43, ENSG00000273066,
MXRA5, BCLAF3, WAS, PLP2, OPHN1, ENSG00000288597, LINC02243, SLC9A6, MTCP1, CCNL2, ENSG00000288636, MRTO4, EMC1, LOC107984928, ENSG00000279179, ENSG00000233246, ENSG00000225762, CLCA2, CAPZA1, RNVU1-19, AC253572.2, RNVU1-31, LINC00869, ADAMTSL4, ENSG00000289457,
ENSG00000203804, TUFT1, AL365436.2, SPRR1B, GBA1, AL590666.3, ENSG00000230124, TSEN15, TIMM17A, RBBP5, ESRRG, DISP1, IBA57, LOC101927401, AL513303.1, GDI2, KIN, ATP5F1C, EPC1, LINC00838, ENSG00000224761, ENSG00000290887, NODAL, LOXL4, CACUL1,
MGMT, C10orf143, PKP3, RPLP2, CD82, LARGE2, AMBRA1, DDB2, FADS2, AP000753.1, TIGD3, ENSG00000289231, KLC2, LOC124902694, AP000893.2, CREBZF, POU2AF3, ATP5MG, AP001267.1, ENSG00000285827, DPAGT1, APLP2, ALG10B, PLEKHA8P1, ANO6,
KMT2D, SMAGP, SCN8A, RARG, ATP5MC2, CTDSP2, SLC16A7, AC079384.2, ENSG00000256742, RILPL2, FBRSL1, FRY, ENSG00000215483, FOXO1, ESD, TOX4, RAB2B, BRMS1L, AL162311.3, ENSG00000289626, RGS6, BDKRB2, ZBTB42, BRF1, IGHV1-2,
USP8, AC020891.1, TPM1, SLC51B, AAGAB, IQCH, ST20-MTHFS, ENSG00000288604, LOC105370921, LINC01569, NUDT16L1, DNAAF8, ANKS3, AC027277.2, DPEP2NB, ENSG00000279907, RILP, TOM1L2, DRC3, P3H4, STAT3, WNT3, NUP85, H3-3B, UBALD2,
MIR636, CARD14, TYMS, DLGAP1-AS3, LDLRAD4-AS3, MIR3929, ENSG00000279629, TIMM13, MRPL54, UHRF1, TMED1, PRKCSH, ODAD3, ZNF433, CIB3, AC010335.1, ZNF724, LSM14A, LSR, ZNF875, LTBP4, CYP2S1, ZNF234, ENSG00000289428, MIR3191,
NTF4, AC008687.3, ENSG00000283663, ZNF324B, TRMT61B, YPEL5, EPCAM, LOC105374593, CHAC2, CCT7, VAMP5, LIMS1, ENSG00000265451, RNU4ATAC, TTC21B, HNRNPA3, AC079305.3, MIR4444-1, GTF3C3, DIRC3, GMPPA, LOC105372502, MRPS26, NXT1, CST3,
ACSS1, CDK5RAP1, ENSG00000288878, LPIN3, OSER1, OSER1-DT, SDC4, KCNB1, CEBPB-AS1, ENSG00000273154, USP16, AF129075.2, PAXBP1, ZNF295-AS1, TRAPPC10, UFD1, CDC45, KREMEN1, RNU6-1128P, SNU13, LRRFIP2, ACAA1, OXSR1, NPRL2, CYB561D2,
ENSG00000272104, ENSG00000272762, SNORD19, ENSG00000252787, ENSG00000280904, PRR23E, RPN1, TMEM108, MSL2, FNDC3B, NCEH1, EIF2B5, ZDHHC1P1, SH3BP2, AC097381.3, RNA5SP155, MED28, MED28-DT, SOD3, FRYL, UGT2A3, BMP2K, RNY1P14, ENSG00000288728, LOC100533667,
LINC02103, ADGRV1, LNPEP, WDR36, AC008572.1, CDKL3, UBE2B, ENSG00000273345, MACROH2A1, AC026691.1, ENSG00000120709, LARS1, ENSG00000253512, ENSG00000253660, LMAN2, LINC02521, ENSG00000283064, IER3, LINC03219, ENSG00000289559, CLPSL2, TJAP1, LOC105375070, ENSG00000289020, IL20RA,
ADGRG6, SF3B5, SUN1, CHLSN, SNX8, ENSG00000235944, ENSG00000291099, SP4, COBL, PLOD3, NAPEPLD, ENSG00000240790, SMKR1, MKLN1, ZNF282, LRRC61, FDFT1, SDR16C5, E2F5, ENSG00000260493, NIPAL2, ENSG00000253582, DEPTOR, ENSG00000272384, TBC1D31,
TSNARE1, ENSG00000237553, SPINK4, BX470209.1, ENSG00000279503, SYK, CTSV, XPA, PRPF4, CDC26, PTPA, AL353803.5, RPL7A, LOC124902301, RN7SKP290, AP1S2, HDAC8, ENSG00000285547, MTM1, Z98886.1, SLC66A1, AKR7A2, AL031432.4, AL031432.3, PDIK1L,
MATN1-AS1, EXO5, ENSG00000238287, ENSG00000290102, ENSG00000230863, TGFBR3, PRMT6, HIPK1-AS1, ENSG00000180867, ARNT, CDC42SE1, TCHHL1, S100A14, SNAPIN, CREB3L4, TPM3, IL6R, SHC1, CKS1B, ARHGEF2, PEX19, TOR1AIP2, DSTYK, KLHDC8A, CDK18,
RNU5A-8P, RRP15, PSEN2, LINC01354, ENSG00000288760, BX323046.2, COX20, DRC8, LOC124902532, PFKFB3-AS1, AL390294.1, ENKUR, CCDC6, AL133551.1, NEUROG3, LOC101929021, LINC00857, AL138767.1, PAPSS2, RPP30, LCOR, KAZALD1-DT, ENSG00000203497, PPP2R2D, TSSC4,
KCNJ11, METTL15, PRRG4, LDLRAD3, LPXN, ZFP91, ENSG00000255073, FOSL1, DRAP1, PACS1, AP006287.2, RCE1, ARHGEF17, FAM168A, SPCS2, SLC35F2, CFAP68, FDXACB1, ENSG00000258529, MLF2, ENSG00000111671, RPL13P5, AMN1, AMN1-AS1, ENSG00000257680,
SLC38A4-AS1, CD63-AS1, AC025162.1, PTGES3, LEMD3, LOC124902953, LLPH, LLPH-DT, ENSG00000257191, ENSG00000251844, BLTP3B, UQCC6, LOC196469, AC087893.2, RNU4-32P, FAM222A, SLC8B1, BCL7A, DENR, ENSG00000290856, MIR759, LMO7, ENSG00000234267, TEX30, LAMP1,
CCNB1IP1, PNP, METTL17, SDR39U1, ENSG00000258744, BAZ1A, PSMA3-AS1, TIMM9, KIAA0586, DAAM1, PLEKHG3, VTI1B, LINC02833, MIR4538, MIR4507, MIR4537, INO80, ENSG00000260173, ADPGK, ULK3, PEAK1, STARD5, ENSG00000260778, ENSG00000289222, SGF29,
AC020765.2, KAT8, AC135050.5, AC027682.6, WDR59, DYNLRB2, ENSG00000259867, AC025280.1, PIEZO1, PER1, MAP2K3, CDC6, EIF1, NKIRAS2, PSME3, HOXB-AS3, CLTC, PTRH2, MRC2, DDX42, ENSG00000266473, BTBD17, LLGL2, MIR4738, PRPSAP1,
ENSG00000267737, FOXK2, DSC2, NOL4, SCAMP4, MATK, TNPO2, ENSG00000267598, GIPC1, AC092295.1, ZNF260, SIRT2, NFKBIB, ZNF780B, CCDC9, AC008532.1, ZSCAN1, RNASEH1, RNASEH1-DT, ENSG00000286905, ENSG00000236008, ID2-AS1, UBXN2A, SNX17, MRPL33,
SFXN5, PRADC1, AQP7B, ZNF514, SLC20A1, RALB, SMIM39, NCKAP5-AS2, QTMAN, WDSUB1, SP3, ENSG00000279205, MOB4, CCNYL1, USP37, CNOT9, AC053503.5, ENSG00000241690, C20orf141, PLCB4, ENTPD6, PYGB, EIF2S2, UBE2V1, ITSN1,
CBR3, ENSG00000182912, ENSG00000227755, SYNGR1, ENSG00000229999, C22orf46P, PHF21B, ATP2B2, NR2C2, NR1D2, ENSG00000252409, TRAK1, SCAP, LINC03143, DNASE1L3, KCTD6, FAM86DP, LINC02018, ARL6, NXPE3, ATR, ENSG00000289524, AC108667.2, ZNF639, ABCF3,
OPA1, EEF1A1P23, FGFRL1, ADD1, LRPAP1, CPEB2-DT, PDS5A, AC108050.1, DCUN1D4, BMPR1B, RIMOC1, TMEM267, AC114956.3, CENPH, ENSG00000280187, ENC1, CETN3-AS1, ARB2A, PHAX, ENSG00000289267, CTNNA1, CLINT1, PWWP2A, MAT2B, DUSP1,
KIAA1191, GFPT2, AC008443.9, NOL7, ENSG00000261071, ENSG00000289863, MRS2, LINC02828, FOXP4-AS1, PAQR8, UBE2J1, ABRACL, ENSG00000232618, PEX3, FRMD1, DAGLB, KDELR2, BZW2, ITPRID1, TFPI2, ENSG00000234695, SRPK2, SLC13A1, SPMIP1, NUP205,
STMP1, ENSG00000188707, RHOBTB2, TGS1, TMEM68, TMEM64, ENSG00000254182, RBM12B, RBM12B-DT, STK3, AC108136.1, AC100871.2, KANK1, FOCAD, B4GALT1, B4GALT1-AS1, STOML2, MAMDC2, ENSG00000278988, CENPP, WHRN, ARPC5L, GOLGA1, PRRT1B, OLFM1,
PAEP, SNHG7, ENSG00000290588, EIF1AX, ENSG00000235685, EFNB1, MORF4L2, ENSG00000231154, SEPTIN6, ENSG00000279601, MRPL20-AS1, SPSB1, CLSTN1, ATP13A2, ENSG00000289715, SYF2, EDN2, LRRC41, MAGOH, MAGOH-DT, DIO1, MIR4423, AL136376.1, POLR3C, RNF115,
PRKAB2, AC242426.2, ENSG00000206828, LHX4, TMEM9, GOLT1A, SLC30A1, EPHX1, ARV1, ENSG00000235645, P4HA1, AL731555.1, WAPL, MRPL43, TWNK, PNPLA2, SBF2-AS1, CAPRIN1, AC090692.3, TP53I11, CHRM4, CKAP5, SLC39A13, AP002893.1, ENSG00000255139,
FADS1, C11orf68, AP001885.3, PITPNM1, XRRA1, EMSY-DT, PRCP, TMEM135, TRPC6, KIAA1191P2, ENSG00000254678, ACAD8, THYN1, AKAP3, NDUFA9, ENSG00000255639, COPS7A, ENSG00000288814, DERA, SLC38A2, RAPGEF3, POU6F1, GALNT6, AC055716.3, KRT18,
CDK2, PMEL, ATP5F1B, METTL25, CCDC59, BLTP3B-DT, IGF1, ENSG00000257683, IFT88, LOC105370103, ENSG00000186184, AKAP11, COL4A2-AS1, HECTD1, ENSG00000258537, ATG14, ENSG00000289290, MAX, ZFP36L1, ZFYVE1, TMED8, SAMD15, AL132642.1, ENSG00000258691, CYFIP1,
ENSG00000259720, ENSG00000175779, SPINT1, SPINT1-AS1, WDR76, DNAAF4, DNAAF4-CCPG1, TLN2, ADPGK-AS1, IMP3, CEMIP, RHOT2, LOC124903629, ZNF213-AS1, ENSG00000258186, ZNF48, VPS35, ORC6, WWOX, AC092723.5, CENPBD1P, AFG3L1P, VPS53, ZNF232-AS1, SREBF1,
AC124066.1, USP22, FAM222B, AC023389.1, KRT19, DNAJC7, NAGLU, ENSG00000266929, KPNB1, AC015912.1, VMP1, CCDC47, ENSG00000289182, RFNG, NDUFV2, ENSG00000265257, ENSG00000288939, AP006219.2, AFG3L2, SPIRE1, AC104985.1, PMAIP1, RNF152, ENSG00000267148, HSD11B1L
